# hsa00010 Glycolysis Gluconeogenesis

Organism: Homo sapiens
Source: miEAA, miRWalk Pathways mature

microRNAs (117):
hsa-let-7a-5p, hsa-let-7b-5p, hsa-let-7c-5p, hsa-let-7f-5p, hsa-miR-1-3p, hsa-miR-100-5p, hsa-miR-106b-3p, hsa-miR-106b-5p, hsa-miR-10a-5p, hsa-miR-10b-5p, hsa-miR-1180-3p, hsa-miR-122-5p, hsa-miR-1226-3p, hsa-miR-1229-3p, hsa-miR-124-3p, hsa-miR-125a-5p, hsa-miR-125b-5p, hsa-miR-1260b, hsa-miR-128-3p, hsa-miR-1296-5p, hsa-miR-1301-3p, hsa-miR-130b-5p, hsa-miR-132-3p, hsa-miR-133a-3p, hsa-miR-133b,
hsa-miR-143-3p, hsa-miR-145-5p, hsa-miR-148b-3p, hsa-miR-149-5p, hsa-miR-155-5p, hsa-miR-15a-5p, hsa-miR-16-5p, hsa-miR-17-3p, hsa-miR-17-5p, hsa-miR-181a-5p, hsa-miR-181d-5p, hsa-miR-185-5p, hsa-miR-186-3p, hsa-miR-186-5p, hsa-miR-18a-3p, hsa-miR-191-5p, hsa-miR-192-5p, hsa-miR-193b-3p, hsa-miR-195-5p, hsa-miR-196a-5p, hsa-miR-196b-5p, hsa-miR-197-3p, hsa-miR-204-5p, hsa-miR-20a-3p, hsa-miR-20a-5p,
hsa-miR-21-5p, hsa-miR-215-5p, hsa-miR-22-3p, hsa-miR-221-3p, hsa-miR-222-3p, hsa-miR-23a-3p, hsa-miR-23b-3p, hsa-miR-24-3p, hsa-miR-25-3p, hsa-miR-26b-5p, hsa-miR-27a-3p, hsa-miR-296-3p, hsa-miR-29b-2-5p, hsa-miR-29c-3p, hsa-miR-30a-5p, hsa-miR-30c-5p, hsa-miR-3177-3p, hsa-miR-3187-3p, hsa-miR-320a-3p, hsa-miR-320b, hsa-miR-320c, hsa-miR-324-3p, hsa-miR-324-5p, hsa-miR-326, hsa-miR-328-3p,
hsa-miR-330-3p, hsa-miR-330-5p, hsa-miR-331-3p, hsa-miR-335-5p, hsa-miR-33a-5p, hsa-miR-340-3p, hsa-miR-342-5p, hsa-miR-346, hsa-miR-34a-5p, hsa-miR-375-3p, hsa-miR-378a-3p, hsa-miR-423-3p, hsa-miR-423-5p, hsa-miR-455-3p, hsa-miR-484, hsa-miR-497-5p, hsa-miR-501-5p, hsa-miR-520a-3p, hsa-miR-520b-3p, hsa-miR-520e-3p, hsa-miR-589-5p, hsa-miR-615-3p, hsa-miR-644a, hsa-miR-671-5p, hsa-miR-7-5p,
hsa-miR-744-5p, hsa-miR-760, hsa-miR-766-3p, hsa-miR-769-3p, hsa-miR-769-5p, hsa-miR-877-3p, hsa-miR-9-5p, hsa-miR-92a-3p, hsa-miR-92b-3p, hsa-miR-92b-5p, hsa-miR-93-3p, hsa-miR-93-5p, hsa-miR-935, hsa-miR-96-5p, hsa-miR-98-5p, hsa-miR-99a-5p, hsa-miR-99b-5p
